Long-term potentiation
Mus musculus, miEAA, KEGG mature

microRNAs (153):
mmu-let-7b-5p, mmu-miR-105, mmu-miR-1191a, mmu-miR-1192, mmu-miR-1199-5p, mmu-miR-122-5p, mmu-miR-124-3p, mmu-miR-125a-5p, mmu-miR-125b-5p, mmu-miR-126a-5p, mmu-miR-129-5p, mmu-miR-132-3p, mmu-miR-133a-3p, mmu-miR-136-5p, mmu-miR-140-5p, mmu-miR-143-3p, mmu-miR-145a-5p, mmu-miR-146a-3p, mmu-miR-146a-5p, mmu-miR-146b-5p, mmu-miR-148a-3p, mmu-miR-148b-3p, mmu-miR-149-5p, mmu-miR-150-5p, mmu-miR-152-3p,
mmu-miR-153-3p, mmu-miR-155-5p, mmu-miR-15a-5p, mmu-miR-17-5p, mmu-miR-181a-5p, mmu-miR-185-5p, mmu-miR-187-3p, mmu-miR-1896, mmu-miR-1898, mmu-miR-190a-5p, mmu-miR-1942, mmu-miR-1958, mmu-miR-1964-5p, mmu-miR-1971, mmu-miR-1981-5p, mmu-miR-1983, mmu-miR-19b-3p, mmu-miR-1a-3p, mmu-miR-1b-5p, mmu-miR-203-3p, mmu-miR-204-5p, mmu-miR-20a-5p, mmu-miR-216a-5p, mmu-miR-216b-5p, mmu-miR-2183,
mmu-miR-219a-5p, mmu-miR-223-3p, mmu-miR-224-5p, mmu-miR-24-3p, mmu-miR-26a-5p, mmu-miR-290a-5p, mmu-miR-291a-3p, mmu-miR-292a-5p, mmu-miR-294-3p, mmu-miR-295-3p, mmu-miR-296-3p, mmu-miR-297a-5p, mmu-miR-297b-3p, mmu-miR-297b-5p, mmu-miR-297c-5p, mmu-miR-301b-3p, mmu-miR-302a-3p, mmu-miR-302b-3p, mmu-miR-302d-3p, mmu-miR-3064-5p, mmu-miR-3085-3p, mmu-miR-3086-3p, mmu-miR-3087-3p, mmu-miR-3097-3p, mmu-miR-3098-3p,
mmu-miR-30a-5p, mmu-miR-30b-5p, mmu-miR-30c-5p, mmu-miR-30d-5p, mmu-miR-30e-5p, mmu-miR-3110-5p, mmu-miR-324-3p, mmu-miR-329-3p, mmu-miR-335-3p, mmu-miR-339-5p, mmu-miR-340-5p, mmu-miR-342-3p, mmu-miR-344d-3p, mmu-miR-344e-3p, mmu-miR-345-3p, mmu-miR-346-5p, mmu-miR-3470a, mmu-miR-3470b, mmu-miR-3473a, mmu-miR-34b-5p, mmu-miR-362-3p, mmu-miR-362-5p, mmu-miR-377-3p, mmu-miR-378a-3p, mmu-miR-384-5p,
mmu-miR-3964, mmu-miR-410-3p, mmu-miR-412-3p, mmu-miR-425-5p, mmu-miR-463-3p, mmu-miR-466a-3p, mmu-miR-466b-3p, mmu-miR-466c-3p, mmu-miR-466d-3p, mmu-miR-466d-5p, mmu-miR-466e-3p, mmu-miR-466f-3p, mmu-miR-466i-3p, mmu-miR-466i-5p, mmu-miR-466k, mmu-miR-466l-5p, mmu-miR-466m-3p, mmu-miR-466n-3p, mmu-miR-466o-3p, mmu-miR-466p-3p, mmu-miR-466q, mmu-miR-467f, mmu-miR-467g, mmu-miR-495-3p, mmu-miR-499-5p,
mmu-miR-5116, mmu-miR-5125, mmu-miR-5127, mmu-miR-541-5p, mmu-miR-574-5p, mmu-miR-590-3p, mmu-miR-669a-3-3p, mmu-miR-669a-3p, mmu-miR-669f-3p, mmu-miR-669g, mmu-miR-669m-3p, mmu-miR-669o-3p, mmu-miR-683, mmu-miR-692, mmu-miR-694, mmu-miR-703, mmu-miR-717, mmu-miR-741-3p, mmu-miR-743a-3p, mmu-miR-743b-3p, mmu-miR-758-3p, mmu-miR-760-5p, mmu-miR-7a-1-3p, mmu-miR-7a-2-3p, mmu-miR-7b-5p,
mmu-miR-876-5p, mmu-miR-882, mmu-miR-9-5p
